intellectual disability-strabismus syndrome
Homo sapiens, GenCC gene-disease validity submissions

Identifier: MONDO:0014119

Genes (1):
- ADAT3 (adenosine deaminase tRNA specific 3): moderate (autosomal recessive, Ambry Genetics); moderate (autosomal recessive, ClinGen) PMID:23620220 PMID:29796286; strong (autosomal recessive, Labcorp Genetics (formerly Invitae)) PMID:23620220 PMID:26633546; supportive (autosomal recessive, Orphanet) PMID:23620220; 1 more
